glucan catabolic process
Escherichia coli K-12, Gene Ontology annotations

The chemical reactions and pathways resulting in the breakdown of glucans, polysaccharides consisting only of glucose residues.

Identifier: GO:0009251
Synonyms: glucan breakdown; glucan catabolism; glucan degradation
Parent terms: is a polysaccharide catabolic process; is a glucan metabolic process
Child terms with annotated genes: glycogen catabolic process (4); alpha-glucan catabolic process (3)
Aspect: biological process
Evidence codes: IBA biological aspect of ancestor

Genes annotated directly (1):
- bglX (putative periplasmic glycoside hydrolase): involved in, IBA

Further genes annotated to more specific terms (6):
glgP glgX malP malQ malS malZ
